MTERF3 (mitochondrial transcription termination factor 3)
Homo sapiens, ChEA3 tissue library, muscle

Content: genes co-expressed with the factor in samples of this tissue

Co-expressed genes (300):
MRPL16 COQ3 SDHD ETFRF1 CHCHD4 HCCS MRPS35 SDHB LYSET MAIP1 NDUFAB1 MLX XTBD1 MRPL1 RTN4IP1 SMIM20 LTAP1 SNAPIN MRPL58 MPC1 COQ2 GPN3 EBAG9 MRPL15 PRDX3
ETFA MKKS MRPS18B PPID COPS4 GTF3A GTF3C6 RWDD2B FUNDC2 SUCLA2 NDUFA5 SUCLG1 TIMMDC1 ACADM TIMM21 RP11-178C3.1 LYSMD2 C11orf71 NDUFAF1 PHYH GCSH PDCD2L PCMT1 CUL2 FKBP3
HAX1 CIAO2A NDUFB3 MRPS24 NDUFS3 HIBADH MRPS7 ZMYND12 RPP25L UQCRFS1 ATP23 OXSM PEX12 ISCA1 MPC2 VDAC3 SNRNP25 RWDD4 COXFA4 ATF1 GNPAT SIRT4 PRKAG1 C18ORF21 COA6
DDO VBP1 MTX2 STRADB HIGD1B COQ5 PRADC1 POLR3GL SMCO1 NDUFA8 GHITM NT5C3A NDUFAF4 PXMP2 SLC25A38 NIPSNAP2 TMEM11 PDHX EIF3J ZNF511 ATPAF1 CEP20 UBE2B HEBP2 LSMEM1
PAM16 TMEM186 ATP5MC1 SPRYD7 UBE2D1 MRPL34 GRPEL1 MRPL35 SUCLG2 PLAAT1 PET117 NDUFB10 ECI2 MRPS9 FBXO6 NIPSNAP3B EMC6 CHCHD3 DDX1 UQCRB CLYBL POPDC3 FDX1 ABRAXAS2 YIPF7
MALSU1 MRPL14 PRKRA MRPS28 PLGRKT NKIRAS1 TM6SF1 DUSP13B COX5A DLD COPS3 MRPS27 COQ10A ACYP2 THNSL1 UQCC6 AKAP7 MRPL9 ENDOG NUDT8 TMEM203 TACO1 FASTKD5 TRMT1L SFXN4
MRPS18A EMC4 ISCU RNF128 CISD1 LSM10 HSD17B8 NDUFC1 SLC25A11 TMEM177 PAQR4 PLPBP MESP1 MRPL11 ENSA NDUFB4 SLC25A46 DBNDD2 DNAJC19 NDUFS4 SYPL1 ATP5PO FAM220A SPR MRPS10
ACAT1 APOO RP11-451G4.2 CYC1 SLC25A20 MTRR BOLA3 METAP1D BMI1 LACTB2 CUTC COQ6 HADHB UBL4A COA8 MB TOMM40L ZC3HC1 BCL7B SMIM19 ASNSD1 C15orf61 SMDT1 GOT2 AK3
RP9 SAMM50 COQ9 MRPS33 NDUFB5 LIAS ANKRD46 DECR1 COPS5 PITHD1 RDH14 ELP5 ASB12 ZCCHC10 CDC37L1 RPIA FCER1A DHPS AIMP2 POLR2J TMEM233 RILP MRPS15 NARS2 CKMT2
CHCHD2 LIN7B PPP6C ECHS1 ST3GAL3 UQCR11 RAB4A SLC25A30 ATP5PD HADH MRPS16 TSFM MRPL41 DRG1 ZNF32 DHRS7C RAB5IF SPATA24 GRSF1 UQCC5 CDNF SLC25A4 TCAIM ISCA2 NDUFB7
LYRM9 DNAJC12 FECH GKAP1 CKM HDDC2 TMEM143 RCHY1 COX10 UQCRC2 CCDC43 ALKBH1 MRPL44 NDUFB9 KCMF1 GON7 PARL MTRES1 MRPL24 SMIM30 ST6GALNAC2 NDUFB8 ATP5F1C EIF4E3 EIF3K
PPTC7 RBM18 RP11-320L11.2 NRL LMO1 ESRRA MRPL40 ACADS RP11-80H18.3 ATP6V1E2 NDUFAF7 CA2 FAM174A STAU2 COX6C IMPA2 HOXC9 MGST2 MAF1 C19orf12 OXR1 NMRK1 TTC32 ISCA1P1 VDAC2
